SOX10 (SRY-box transcription factor 10)
Homo sapiens, ChEA3 tissue library, breast

Content: genes co-expressed with the factor in samples of this tissue

Co-expressed genes (300):
NDRG2, SYNM, MFGE8, CX3CL1, EPHB3, NFIX, FZD7, ARID5A, GPRC5B, FZD1, SORBS2, GABRP, KIT, AHDC1, STAC2, ETV6, IRX1, CDC42EP1, PADI2, PIGR, NCK2, NTRK2, SUN2, NFIB, ROPN1B,
ARHGEF10L, TCF7L1, RGMA, HAPLN3, S100B, APBA1, LYNX1, ROPN1, WDTC1, DAB2IP, EXTL1, WNK2, EFS, ITGA9, DTNB, MRAS, NES, MAP1S, MELTF, IL34, TCF7L2, ENTREP1, GNG7, ATN1, CSRP1,
NGFR, PNMA8B, CIC, CXCL16, SFRP1, SKI, COBL, FXYD6, ZNF521, S100A1, BOC, DENND2B, SOX9, SMO, IRS2, CYB5R2, CRYAB, FOXP4, WDR81, CCL28, ACTA2, PDZRN3, TRABD2B, HDAC5, PROM1,
PLEKHA4, MYH11, ZYX, ARHGEF40, TAGLN, GNA11, ZSWIM4, SELENON, TTYH1, NFIC, ACTG2, ZNF358, ITPKB, TLE2, LZTS1, ARVCF, NRBP2, SAMD4B, ZC3H7B, CITED4, PTPRF, CYYR1, CBX7, LTBP3, VWA1,
VANGL2, FAHD2A, CACHD1, SRF, NCOR2, WASF2, LTF, RAB11B, STAT5A, SRCAP, SLC27A1, C17orf107, KLHL21, SIX5, TAB1, TRIM2, LZTS2, DGCR2, LOXL4, POLRMT, RERE, MAML2, RASL12, ZNF865, MAP3K6,
VPS51, KRT23, ZNF469, SMARCA2, FCGBP, MIA, KAZN, SCAP, WWTR1, EYA2, FBXO32, PICK1, PRIMA1, ZNF853, PIP5K1C, MED12, TRIOBP, LGR6, MYH9, CEACAM1, PTN, BCL11A, CYB5R3, BHLHE41, RBPMS,
NISCH, MYLK, CDC42BPG, PPP1R12B, TRPV4, NOTCH3, PHLPP1, SLC28A3, CNN1, APBB1, A2M, SLC34A2, ACTR1B, ZNF462, INTS1, SLC5A1, RFLNA, NOTCH1, AK5, DCHS1, OBSL1, BTBD2, CREB3L2, ZDHHC1, ATP6V1B1,
SPEN, PAPSS1, HPS1, AQP5, RP11-958N24.1, JPH2, PLEKHG1, OSBPL1A, ARHGEF11, MFSD12, LTBP2, SLC16A11, RAB43, ARSA, RP11-803B1.3, LTBP4, TMCO4, DAAM2, RALGDS, EDN3, LRP5, PKD1, PLA2R1, PLPP2, DMD,
TPPP2, FAHD2CP, OBSCN, MGAM2, FBXL14, COL9A3, PRELP, LRP3, TRIM47, LPP, HCFC1, LMOD1, AL513122.2, TGFB1I1, FRMD8, NOL4L, PLEKHM2, EN1, EGR1, FMO2, CAMTA2, TUBGCP6, AGAP3, MED16, PLEKHB1,
NCKAP5, C1orf198, CRABP1, ZBTB20, HDAC4, MLXIP, KRABD3, WFDC2, LSP1P2, AGRN, ANKS1A, PLEKHS1, BARX2, TTLL4, C1RL, FES, TRABD, MEX3D, TTC22, ACTN4, LMF2, KMT2E, AQP1, SBNO2, OPLAH,
CADM4, BAHCC1, FZR1, MEX3A, CLDN8, SP2, ARHGEF34P, ADAMTS5, TICAM1, CRTAC1, ST6GALNAC4P1, ANKRD65, MAP2K7, FURIN, AFDN, RAB3IL1, GAS7, PCBP4, PDLIM4, SLC7A3, SLC12A7, RP11-1212A22.1, ABHD17A, SYNGR1, DUSP8,
ZC3H13, TESK1, POMC, PTPN23, SLC25A23, MGRN1, MUC5B, RUSC2, BRD1, ZNF219, PDLIM3, ZDHHC8, IRF2BP1, AP5B1, WIZ, SORBS3, RP5-1187M17.10, NCKAP5L, MYL9, ZMIZ2, ANKRD11, HECTD3, PKD1P6, CABIN1, ARHGAP31
